Organism: Homo sapiens
Source: Enrichr library DisGeNET
Set type: genes associated with a disease
Resource: https://www.disgenet.org

Genes (18):
TSHR, TTR, TRH, MTHFR, PGAP3, IL10, SLC16A2, IYD, RET, ABCC8, HLA-DPB1, TG, SERPINA7, TNS3, DIO2, GAD2, MT-CYB, SLC26A4

Gene list: Thyrotoxicosis
